# adherens junction organization

Organism: Mus musculus
Source: Gene Ontology annotations
Aspect: biological process
Evidence codes: IBA biological aspect of ancestor; IDA direct assay; IEA electronic annotation; IGI genetic interaction; IMP mutant phenotype; ISO sequence orthology

A process that is carried out at the cellular level which results in the assembly, arrangement of constituent parts, or disassembly of an adherens junction. An adherens junction is a cell-cell junction composed of the epithelial cadherin-catenin complex at which the cytoplasmic face of the plasma membrane is attached to actin filaments.

Genes annotated directly (14):
- Cdh5 (cadherin 5): involved in, IBA; IEA; ISO
- Numb (NUMB endocytic adaptor protein): acts upstream of or within, IGI with Numbl PMID:17589506
- Numbl (numb-like): acts upstream of or within, IGI with Numb PMID:17589506
- Efnb2 (ephrin B2): involved in, IDA PMID:30639848
- Cdc42 (cell division cycle 42): acts upstream of or within, IMP (occurs in neurecto-epithelial cell) PMID:16892058
- Epha4 (Eph receptor A4): involved in, IMP PMID:30639848
- Plec (plectin): involved in, IMP (part of regulation of vascular permeability; occurs in endothelial cell) PMID:26519478; IEA
- Adam10 (a disintegrin and metallopeptidase domain 10): involved in, IMP PMID:30639848
- Cdh1 (cadherin 1): involved in, IBA; ISO
- Ctnnb1 (catenin beta 1): acts upstream of or within, IMP (occurs in tail future spinal cord) PMID:19129494
- Specc1l (sperm antigen with calponin homology and coiled-coil domains 1-like): acts upstream of or within, IMP PMID:26787558
- Flot1 (flotillin 1): involved in, IEA; ISO
- Csk (c-src tyrosine kinase): involved in, IBA; IEA
- Dsp (desmoplakin): acts upstream of or within, IMP PMID:11781569 | involved in, IEA

Genes annotated directly: involved in, IBA (20):
Cdh10, Cdh11, Cdh12, Cdh13, Cdh15, Cdh17, Cdh18, Cdh19, Cdh2, Cdh20, Cdh22, Cdh24, Cdh26, Cdh3, Cdh4, Cdh6, Cdh7, Cdh8, Cdh9, Cdhr18

Further genes annotated to more specific terms (23):
Zfp703 Camsap3 Pkp2 Inava Kifc3 Tjp1 Plekha7 Tbcd Pak2 Actb Smad7 Mtss1 Dsg3 Dlg5 Fer Fermt2 Clmp Hipk1 Jam3 Abi2 Vcl Ramp2 Afdn

Identifier: GO:0034332
Synonyms: adherens junction organisation
Parent terms: is a cell-cell junction organization
Child terms with annotated genes: adherens junction assembly (15); adherens junction maintenance (9); adherens junction disassembly (1)
